# Adipocyte, Fat pad, Breast Cancer

Organism: Homo sapiens
Source: CellMarker 2.0
Tissue: Fat pad
Condition: Breast Cancer

Marker genes (4):
- APOD (apolipoprotein D): review (PMID 34965952)
- CFD (complement factor D): review (PMID 34965952)
- DLK1 (delta like non-canonical Notch ligand 1): review (PMID 34965952)
- SCARA5 (scavenger receptor class A member 5): review (PMID 34965952)

Cell Ontology: CL:0000136
Papers: Differential Survival and Therapy Benefit of Patients with Breast Cancer Are Characterized by Distinct Epithelial and Immune Cell Microenvironments. Clinical cancer research : an official journal of the American Association for 2021 (PMID 34965952)
